# ABCG2

Organism: Homo sapiens
Source: Harmonizome dataset Pathway Commons Protein-Protein Interactions
Set type: interacting protein
Association: protein-protein associations from low-throughput or high-throughput protein-protein interaction data
Measurement: association by data aggregation

ATP-binding cassette, sub-family G (WHITE), member 2 (Junior blood group). The membrane-associated protein encoded by this gene is included in the superfamily of ATP-binding cassette (ABC) transporters. ABC proteins transport various molecules across extra- and intra-cellular membranes. ABC genes are divided into seven distinct subfamilies (ABC1, MDR/TAP, MRP, ALD, OABP, GCN20, White). This protein is a member of the White subfamily. Alternatively referred to as a breast cancer resistance protein, this protein functions as a xenobiotic transporter which may play a major role in multi-drug resistance. It likely serves as a cellular defense mechanism in response to mitoxantrone and anthracycline exposure. Significant expression of this protein has been observed in the placenta, which may suggest a potential role for this molecule in placenta tissue. Multiple transcript variants encoding different isoforms have been found for this gene. [provided by RefSeq, Apr 2012] (NCBI Entrez Gene Database, 9429)

Genes (40):
- ALDH18A1 (aldehyde dehydrogenase 18 family member A1)
- ALPP (alkaline phosphatase, placental)
- CPM (carboxypeptidase M)
- DSG2 (desmoglein 2)
- FLOT1 (flotillin 1)
- FLOT2 (flotillin 2)
- FOLR1 (folate receptor alpha)
- FYN (FYN proto-oncogene, Src family tyrosine kinase)
- GNAI1 (G protein subunit alpha i1)
- GNAI2 (G protein subunit alpha i2)
- GNAI3 (G protein subunit alpha i3)
- GNAS (GNAS complex locus)
- GNB1 (G protein subunit beta 1)
- GNB2 (G protein subunit beta 2)
- GNB4 (G protein subunit beta 4)
- GNG12 (G protein subunit gamma 12)
- GPRC5A (G protein-coupled receptor class C group 5 member A)
- HNRNPA1 (heterogeneous nuclear ribonucleoprotein A1)
- HNRNPCL1 (heterogeneous nuclear ribonucleoprotein C like 1)
- HNRNPU (heterogeneous nuclear ribonucleoprotein U)
- LGALS1 (galectin 1)
- LYN (LYN proto-oncogene, Src family tyrosine kinase)
- LYPD3 (LY6/PLAUR domain containing 3)
- MISP (mitotic spindle positioning)
- NEXN (nexilin F-actin binding protein)
- PACSIN3 (protein kinase C and casein kinase substrate in neurons 3)
- PIM1 (Pim-1 proto-oncogene, serine/threonine kinase)
- PKM (pyruvate kinase M1/2)
- PPP1R12A (protein phosphatase 1 regulatory subunit 12A)
- RBMX (RNA binding motif protein X-linked)
- RPL17 (ribosomal protein L17)
- RRAS2 (RAS related 2)
- RTN4RL2 (reticulon 4 receptor like 2)
- SPECC1 (sperm antigen with calponin homology and coiled-coil domains 1)
- STOM (stomatin)
- SVIL (supervillin)
- TMOD3 (tropomodulin 3)
- TRIM69 (tripartite motif containing 69)
- UBA52 (ubiquitin A-52 residue ribosomal protein fusion product 1)
- UBC (ubiquitin C)

Link: http://www.ncbi.nlm.nih.gov/gene/9429
